Organism: Mus musculus
Source: Alliance of Genome Resources disease annotations
Evidence codes: IEA electronic annotation

Associated genes (1):
- Chia1 (chitinase, acidic 1): marker via orthology, IEA based on Chia (Rno)

Further genes annotated to more specific terms (3):
Pdcd1, Cd274, Mbl2

Disease: cryptococcosis
An opportunistic mycosis that results in fungal infection and has material basis in Cryptococcus neoformans or Cryptococcus gattii.
Identifier: DOID:12053
Synonyms: Busse-Buschke's disease; cryptococcal infection; cryptococcoses; European cryptococcosis; torula; Toruloses
Parent terms: is a fungal infectious disease; is a opportunistic mycosis
Child terms with annotated genes: cryptococcal meningitis (3)
